Organism: Homo sapiens
Source: Enrichr library DepMap WG CRISPR Screens Broad CellLines 2019
Set type: genes whose CRISPR knockout reduces the fitness of a cancer cell line
Resource: https://depmap.org/

Genes (282):
AAAS, ABCF2, ABHD15, ABHD2, ADAR, ADAT3, ADCY3, ADNP, ADSS1, AGPAT2, AHCYL1, AIFM3, ALX3, ANKS6, ANO1, APC, ARF6, ARHGAP23, ARHGEF7, ASF1B, ATP5F1A, ATP5MG, ATXN7L3, B4GALNT3, B4GALT3,
BAK1, BET1, BIRC6, BORCS7, BRD2, BRD8, C19orf25, C1QTNF1, CAB39, CAPRIN1, CARS2, CASQ2, CBLN1, CCDC12, CCDC124, CCDC87, CD101, CD2BP2, CD58, CDC25B, CENPP, CEP68, CHI3L2, CLCC1, CLPB,
COA5, COA6, COQ5, COQ7, CORO6, COX10, COX11, COX19, COX6A1, COXFA4L2, CPAMD8, CS, CTC1, CWC25, CWF19L1, CYB561D1, CYFIP1, CYP4F11, DDA1, DDX19B, DENND2C, DERL2, DHX30, DMKN, DNAJA1,
DNAJB11, DPF2, EEIG2, EFCC1, EPC2, EPS8L3, ERBB2, ERBB3, FADD, FBXL14, FOXM1, GATB, GATC, GGT1, GLRX3, GOLGA6B, GOLGA6L10, GOLGA6L6, GPAT2, GPR61, GPX2, GSTM2, GSTM4, GSTM5, GTF2F1,
GTF2H2, H2AC18, H2BC10, H2BC15, HAO2, HEATR3, HERC2, HMBS, HMGA2, HOXC4, HOXD11, HSD3B1, HSPA13, HTRA2, IDH3A, IGSF3, IHO1, IMPDH1, IRF6, KCNA10, KCNC4, KCTD10, KIF20A, KLF5, KLF7,
KMT5A, KRT12, LIN54, LLPH, LMAN2, LSM10, LST1, LTBP3, LUC7L2, LYZL4, MAFG, MAST3, MCM10, MED24, MEX3A, MICOS13, MIMS1, MINDY2, MMP17, MMP19, MRGPRE, MRM2, MRPL22, MRPL37, MRPL44,
MT2A, MYBPHL, MYEOV, NDUFA13, NDUFB3, NFATC2IP, NFE2L2, NFE2L3, NIPBL, NISCH, NOA1, NPIPB5, NPIPB6, NPM3, NRBF2, NRN1, NSMCE4A, NSUN4, NXT1, OGDH, OR6C6, OSBP, OVGP1, PABIR1, PARL,
PCDHA4, PDCD6IP, PDE12, PGLS, PIK3CA, PITRM1, PLEKHN1, PNISR, PNKD, POC1A, POTEM, PPIAL4A, PPM1J, PRAMEF12, PRAMEF5, PROK1, PSRC1, PTCD1, RAB18, RAB4A, RANBP1, RBM15, RBM18, RBX1, REXO2,
RFFL, RHEB, RHOC, RPUSD3, RREB1, SAP130, SDCBP, SDF2L1, SET, SGCE, SGPP1, SLC22A15, SLC2A1, SLC33A1, SLC35B2, SLC39A10, SLC4A5, SLC7A1, SMARCD1, SP1, SPDYE1, SPMIP3, SREBF1, SSB, SSH2,
STN1, STX4, SUCO, SUDS3, SYPL2, TAF12, TAF13, TAF1A, TAF5L, TANK, TAPT1, TBC1D28, TBC1D29P, TBP, TEAD4, TEFM, TEKT2, TEX14, TFAP4, THAP7, TIMM17A, TM9SF2, TMEM242, TMEM97, TP63,
TREML2, TRIM45, TRIM9, TRIP13, TRMT10C, TRNP1, TSHB, TUBA3D, TUBD1, TWF1, UGCG, UMPS, UQCC1, UQCC2, USE1, USH1G, UXS1, VANGL1, VPS37C, WBP1L, WDR59, WDR83, WDTC1, WWTR1, XXYLT1,
XYLT2, YME1L1, ZDHHC7, ZNF133, ZNF22, ZNF335, ZNHIT1

Set: TE-6
